microRNA set: GO0010700 negative regulation of norepinephrine secretion
Species: Homo sapiens
Database: miEAA, miRWalk GO mature

microRNAs (35):
hsa-miR-361-5p, hsa-miR-26b-5p, hsa-miR-1301-3p, hsa-miR-92a-3p, hsa-miR-760, hsa-miR-615-3p, hsa-miR-766-3p, hsa-miR-10a-5p, hsa-let-7e-5p, hsa-miR-744-5p, hsa-miR-423-5p, hsa-miR-149-5p, hsa-miR-146b-5p, hsa-miR-193b-3p, hsa-miR-484, hsa-miR-296-3p, hsa-miR-196a-5p, hsa-miR-320a-3p, hsa-miR-28-3p, hsa-miR-18a-3p, hsa-let-7a-5p, hsa-miR-708-5p, hsa-miR-378a-5p, hsa-miR-92b-3p, hsa-miR-320c,
hsa-miR-99b-3p, hsa-miR-124-3p, hsa-let-7b-5p, hsa-miR-23b-3p, hsa-miR-26a-5p, hsa-miR-186-5p, hsa-miR-16-5p, hsa-miR-550a-5p, hsa-miR-196b-5p, hsa-let-7c-5p
